Organism: Homo sapiens
Source: MSigDB 2026.2.Hs, GO biological process

Members (150):
ABI2, AGTPBP1, ALDH1A3, ANKRD24, ATF4, ATP6V1B1, ATP8A2, BBS4, C12orf57, CALB1, CEP290, CHD7, CLRN2, COL5A1, COL5A2, CRB1, CRB2, CYP26B1, DCANP1, DLL1, DSCAM, DZANK1, EDNRA, EFEMP1, EFNA5,
EPHA2, EPHB2, EYA1, FBN1, FBN2, FGFR2, FOXE3, FOXF2, FOXL2, FOXN4, FZD5, GLI3, GSC, HDAC1, HDAC2, HIPK1, HIPK2, HOXA1, HPN, IFT122, INTU, KCNQ1, KDM2B, LCTL, LHX1,
LRP5, MEGF11, MFAP2, MFAP5, MFSD2A, MYO3A, MYO3B, MYO6, MYO7A, NECTIN1, NECTIN3, NEUROG1, NF1, NIPBL, NKD1, NOG, NRL, OLFM3, OSR1, OSR2, OTOP1, PAX2, PAX6, PAX8, PDZD7,
PHACTR4, PITX2, PITX3, PLS1, POU3F4, PPP2R3A, PROM1, PROX1, PROX2, PTF1A, PTPRM, RAB37, RARG, RBP4, RDH13, REST, RORB, RP1, RPGR, RS1, SAMD11, SAMD7, SDK1, SDK2, SHROOM2,
SIX1, SIX3, SIX4, SKI, SLC44A4, SOBP, SOD1, SOX11, SOX12, SOX4, SOX8, SOX9, SPARC, STAT3, STAU2, STOX1, STRA6, STRC, TBX1, TBX18, TBX2, TBX3, TCAP, TDRD7, TENM3,
TFAP2A, TFAP2B, TH, THY1, TIFAB, TMIE, TOPORS, TPRN, TSKU, TSPAN12, TTC39C, TULP1, TWIST1, USH1C, VEGFA, WDPCP, WHRN, WNT16, WNT2, WNT2B, WNT5A, WNT9A, ZHX2, ZIC1, ZIC3

Gene set: GOBP_SENSORY_ORGAN_MORPHOGENESIS
sensory organ morphogenesis
Exact source: GO:0090596
